Organism: Drosophila melanogaster
Source: Gene Ontology annotations
Aspect: molecular function
Evidence codes: IMP mutant phenotype

Genes annotated directly (1):
- fln (flightin): enables, IMP PMID:12954604

Further genes annotated to more specific terms (1):
resilin

GO term: structural molecule activity conferring elasticity
The action of a molecule that contributes to the structural integrity of a complex or assembly within or outside a cell, providing elasticity and recoiling.
Identifier: GO:0097493
Parent terms: is a structural molecule activity
Child terms with annotated genes: extracellular matrix constituent conferring elasticity (1)
